Organism: Schizosaccharomyces pombe
Source: Gene Ontology annotations
Aspect: biological process
Evidence codes: EXP inferred from experiment; IBA biological aspect of ancestor; IC inferred by curator; IEA electronic annotation; IGI genetic interaction

Genes annotated directly (8):
- arg1 (acetylornithine aminotransferase): involved in, EXP PMID:20435771
- arg12 (argininosuccinate synthase): involved in, IBA
- arg3 (ornithine carbamoyltransferase Arg3): involved in, IC
- arg41 (argininosuccinate lyase): involved in, IC; IEA
- arg7 (argininosuccinate lyase): involved in, IC; IEA
- aru1 (arginase Aru1): involved in, IBA; IEA
- car1 (arginase Car1): involved in, IGI with aru1 PMID:20435771; IBA; IEA
- ort1 (carboxylic acid transporter): involved in, IC

GO term: urea cycle
The sequence of reactions by which arginine is synthesized from ornithine, then cleaved to yield urea and regenerate ornithine. The overall reaction equation is NH3 + CO2 + aspartate + 3 ATP + 2 H2O = urea + fumarate + 2 ADP + 2 phosphate + AMP + diphosphate.
Identifier: GO:0000050
Synonyms: ornithine cycle; urea biosynthesis; urea biosynthetic process
Parent terms: is a biosynthetic process; is a urea metabolic process
